microRNA set: RP11-335O4.3
Species: Homo sapiens
Database: miEAA, NPInter mature

microRNAs (22):
hsa-miR-106a-3p, hsa-miR-106b-3p, hsa-miR-141-3p, hsa-miR-181b-3p, hsa-miR-204-3p, hsa-miR-20b-3p, hsa-miR-211-3p, hsa-miR-369-3p, hsa-miR-374a-3p, hsa-miR-374b-3p, hsa-miR-4262, hsa-miR-4429, hsa-miR-452-3p, hsa-miR-4676-3p, hsa-miR-489-3p, hsa-miR-519d-3p, hsa-miR-526b-3p, hsa-miR-542-3p, hsa-miR-670-5p, hsa-miR-6866-3p, hsa-miR-892c-3p, hsa-miR-93-3p
